Organism: Homo sapiens
Source: Harmonizome dataset GeneRIF Biological Term Annotations
Set type: biological term
Association: gene-biological term associations from literature-supported statements describing functions of genes
Measurement: association by literature curation

Genes (7):
MIR30A, MIR30B, MIR30C1, MT-ND4, RARRES2, SUMO1, TERT

Gene set: p0021
